uroporphyrinogen-III synthase activity
Xenopus laevis, Gene Ontology annotations

Catalysis of the reaction: hydroxymethylbilane = H2O + uroporphyrinogen III.

Identifier: GO:0004852
Parent terms: is a hydro-lyase activity
Aspect: molecular function
Evidence codes: IEA electronic annotation

Genes annotated directly (2):
- uros.L (uroporphyrinogen III synthase L homeolog): enables, IEA
- uros.S (uroporphyrinogen III synthase S homeolog): enables, IEA
